Organism: Homo sapiens
Source: DisGeNET, all sources
Class: Congenital Abnormality

Score 0.3 or more (1):
- MED13L (mediator complex subunit 13L)

Score 0.1 to 0.3 (4):
DVL2 HSPG2 CFC1 CFC1B

Score below 0.1, mostly text-mined (1):
TBX1

Disease: Transposition of the Great Arteries, Dextro-Looped 1
UMLS: C1837341
